adventitia of ventral bladder neck
Mus musculus, Alliance of Genome Resources curated wild-type expression

The adventitia of ventral bladder neck (TS:22-TS:28). The outermost layer of the bladder is subdivided into serosa of bladder (TS:22-TS:28) and adventitia of bladder (TS:22-TS:28). Most of the bladder is covered by serosa, a serous-fluid-secreting outer epithelial surface of the bladder in contact with the coelomic cavity. The fundus (or dome) is surrounded by serosa, the rest of the bladder, in contact with the adjacent connective tissue, is covered by adventitia. The adventitia refers to the outer part of the bladder that is not exposed to the peritoneal cavity but is a connective tissue layer that binds it to the adventitia of adjacent organs. The proportion of the bladder covered by serosa and adventitia is stage dependant, with adventitia covering more of the bladder early in development, and the majority covered by serosa later in development.

Identifier: EMAPA:30144
Parent terms: part of adventitia of bladder; part of ventral bladder neck
Aspect: anatomical structure

Genes expressed here (20):
- 4930555K19Rik (RIKEN cDNA 4930555K19 gene): (TS23, RNA in situ)
- Bfar (bifunctional apoptosis regulator): (TS23, RNA in situ)
- Brd2 (bromodomain containing 2): (TS23, RNA in situ)
- Cic (capicua transcriptional repressor): (TS23, RNA in situ)
- Eif4h (eukaryotic translation initiation factor 4H): (TS23, RNA in situ)
- Hmgb2 (high mobility group box 2): (TS23, RNA in situ)
- Ldb3 (LIM domain binding 3): (TS23, RNA in situ)
- Lims2 (LIM and senescent cell antigen like domains 2): (TS23, RNA in situ)
- Lmo1 (LIM domain only 1): (TS23, RNA in situ)
- Meis1 (Meis homeobox 1): (TS23, RNA in situ)
- Mpnd (MPN domain containing): (TS23, RNA in situ)
- Otp (orthopedia homeobox): (TS23, RNA in situ)
- Pknox1 (Pbx/knotted 1 homeobox): (TS23, RNA in situ)
- Pou3f1 (POU domain, class 3, transcription factor 1): (TS23, RNA in situ)
- Ring1 (ring finger protein 1): (TS23, RNA in situ)
- Six1 (sine oculis-related homeobox 1): (TS23, RNA in situ)
- Srebf2 (sterol regulatory element binding factor 2): (TS23, RNA in situ)
- Zcchc14 (zinc finger, CCHC domain containing 14): (TS23, RNA in situ)
- Zfp467 (zinc finger protein 467): (TS23, RNA in situ)
- Zfp90 (zinc finger protein 90): (TS23, RNA in situ)
